# Hyperinsulinemic hypoglycemia

Organism: Homo sapiens
Source: DisGeNET, all sources
Class: Disease or Syndrome

Score 0.1 to 0.3 (26):
GCK HNF4A KCNJ11 ABCC8 GLUD1 HADH HNF1A INSR MEN1 SLC16A1 NSD1 UCP2 BLK CDKN1A CDKN1B CDKN2B CDKN2C CEL INS PDX1 MPI NEUROD1 PAX4 KLF11 APPL1
MAFA

Score below 0.1, mostly text-mined (26):
- GCG (glucagon)
- GLP1R (glucagon like peptide 1 receptor)
- MTOR (mechanistic target of rapamycin kinase)
- FOXA2 (forkhead box A2)
- PMM2 (phosphomannomutase 2)
- CACNA1D (calcium voltage-gated channel subunit alpha1 D)
- CDKN1C (cyclin dependent kinase inhibitor 1C)
- CMA1 (chymase 1)
- CREBBP (CREB binding lysine acetyltransferase)
- DPP4 (dipeptidyl peptidase 4)
- EMP1 (epithelial membrane protein 1)
- HRAS (HRas proto-oncogene, GTPase)
- LEP (leptin)
- PCNA (proliferating cell nuclear antigen)
- PGM1 (phosphoglucomutase 1)
- RIT2 (Ras like without CAAX 2)
- SST (somatostatin)
- UGDH (UDP-glucose 6-dehydrogenase)
- KMT2D (lysine methyltransferase 2D)
- H6PD (hexose-6-phosphate dehydrogenase/glucose 1-dehydrogenase)
- GPR83 (G protein-coupled receptor 83)
- KCNQ1OT1 (KCNQ1 opposite strand/antisense transcript 1)
- FGF21 (fibroblast growth factor 21)
- MCAT (malonyl-CoA-acyl carrier protein transacylase)
- MCTS1 (MCTS1 re-initiation and release factor)
- CRYL1 (crystallin lambda 1)

UMLS: C1864903
